BIOCARTA_BBCELL_PATHWAY
Rattus norvegicus, MSigDB C2, Enrichment Map gene sets

Note: members projected from human orthologs

Genes (8):
- Cd28 (Cd28 molecule)
- Cd4 (Cd4 molecule)
- Cd40 (CD40 molecule)
- Cd40lg (CD40 ligand)
- Fas (Fas cell surface death receptor)
- Faslg (Fas ligand)
- RT1-Da (RT1 class II, locus Da)
- RT1-Db1 (RT1 class II, locus Db1)
